microRNA set: RPS18
Species: Homo sapiens
Database: miEAA, NPInter mature

microRNAs (30):
- hsa-miR-587
- hsa-miR-638
- hsa-miR-500a-3p
- hsa-miR-20a-3p
- hsa-miR-3192-5p
- hsa-miR-769-3p
- hsa-miR-193b-3p
- hsa-miR-1245a
- hsa-miR-449a
- hsa-miR-362-3p
- hsa-miR-34a-3p
- hsa-miR-544a
- hsa-miR-500b-5p
- hsa-miR-892b
- hsa-miR-1237-3p
- hsa-miR-548b-3p
- hsa-miR-622
- hsa-miR-193a-3p
- hsa-miR-597-5p
- hsa-miR-449b-3p
- hsa-miR-34c-5p
- hsa-miR-654-3p
- hsa-miR-3182
- hsa-miR-217-5p
- hsa-miR-450b-3p
- hsa-miR-501-3p
- hsa-miR-4314
- hsa-miR-26b-3p
- hsa-miR-4320
- hsa-miR-1248
